DUSP1
Homo sapiens, Harmonizome dataset DEPOD Substrates of Phosphatases

dual specificity phosphatase 1. The expression of DUSP1 gene is induced in human skin fibroblasts by oxidative/heat stress and growth factors. It specifies a protein with structural features similar to members of the non-receptor-type protein-tyrosine phosphatase family, and which has significant amino-acid sequence similarity to a Tyr/Ser-protein phosphatase encoded by the late gene H1 of vaccinia virus. The bacterially expressed and purified DUSP1 protein has intrinsic phosphatase activity, and specifically inactivates mitogen-activated protein (MAP) kinase in vitro by the concomitant dephosphorylation of both its phosphothreonine and phosphotyrosine residues. Furthermore, it suppresses the activation of MAP kinase by oncogenic ras in extracts of Xenopus oocytes. Thus, DUSP1 may play an important role in the human cellular response to environmental stress as well as in the negative regulation of cellular proliferation. [provided by RefSeq, Jul 2008] (NCBI Entrez Gene Database, 1843)

Link: http://www.koehn.embl.de/depod/showp.php?gene=DUSP1
Set type: phosphatase
Association: substrate-phosphatase associations from curation of literature and protein informatics databases
Measurement: association by data aggregation

Genes (5):
MAPK1, MAPK14, MAPK3, MAPK8, MAPK9
